Organism: Homo sapiens
Source: Harmonizome dataset HMDB Metabolites of Enzymes
Set type: metabolite
Association: protein-metabolite associations by manual literature curation
Measurement: association by literature curation

Genes (34):
APOA1, APOA4, CD36, LPL, PNLIPRP1, PNPLA3, APOE, APOA5, LIPF, CETP, CES1, CEL, APOC3, MGLL, LIPA, MOGAT2, MOGAT3, CPT1A, P4HB, PLB1, DGAT2, PNLIPRP2, MOGAT1, MTTP, SLC27A1,
CPT1B, LIPG, DGAT1, PNPLA4, LIPE, LIPC, APOB, PNLIP, CPT2

Gene list: TG(18:1(11Z)/24:1(15Z)/22:2(13Z,16Z))
Link: http://www.hmdb.ca/metabolites/HMDB49377
